# GOBP_POSITIVE_REGULATION_OF_PROGRAMMED_CELL_DEATH

Organism: Homo sapiens
Source: MSigDB 2026.2.Hs, GO biological process

positive regulation of programmed cell death

Members (510):
SMAD4, LGALS13, ITGB1, CDK19, ITPR1, CCL5, MIR34A, S100A8, NCK2, UBB, CYP1B1, JAK2, BMF, HCAR2, RAPGEF2, F2R, MIR146A, FZD9, MIR181B1, TPD52L1, SMPD1, PLEKHN1, DAPK1, MARK4, MIR15B,
SFPQ, MAPK8, CAPN2, TNFRSF1B, PDCD5, MCL1, PIDD1, FASLG, ATG7, FCAR, MIR204, MEF2C, PCSK9, TRIM35, MYC, PTRH2, CASP3, IL12B, PTPN1, MELK, LAPTM5, RILPL1, HTRA1, BCL2A1, FLCN,
FOXA1, TP53BP2, DAPK3, S100A9, PLA2R1, TOP2A, MIR19B1, PDCD6, GADD45A, TLR4, IL10, DHCR7, CASP8, SAP18, SP1, EPHA7, AIFM1, HSPD1, ZC3H12A, MIR29A, APAF1, CASP1, TSPO, C1QBP, CSRNP3,
TFAP2B, IAPP, FAF1, RPS6, IFNG, XBP1, S100B, FOXP1, GZMA, FNIP1, RIPK2, TRIM39, OMA1, TNFSF15, TLE5, ANKRD1, ITGA1, CASP5, PNMA5, PLCG1, AKR1C3, ING5, EIF2B5, ATF4, TMEM164,
HOXA5, REST, CASP4, CASP14, MIR200B, GSK3A, BIN1, BBC3, CASP7, C3orf38, IRF5, ANO6, MIR29B1, NDUFA13, GRN, TGFB3, NACC2, CTNNBL1, FOXO3, PTGIS, NLRC4, LCK, PIK3CB, RBCK1, MYB,
PNMA2, MYBBP1A, CASP6, MIR101-1, QRICH1, RGCC, TGFBR1, PTPA, GADD45B, TP63, MAP3K5, G0S2, HTR2A, GAL, IFNB1, SRPK2, MIR23A, TP73, BMP4, SQSTM1, PHLDA1, RARG, NHERF1, SOD1, MAP3K10,
TBX20, RNF122, DLC1, MIR200A, MAP3K11, PRNP, AKAP12, SMURF2, STUB1, ENDOG, SAV1, TGM2, LATS1, AGTR2, ADAM8, CTSD, PRELID1, LCN2, HPGD, TNFSF10, PHLDA2, LTBR, NLRP2B, ERCC3, BOK,
DCUN1D3, CDK5, TRAF2, PNMA1, CCAR2, FANK1, INHBA, RPS6KA2, RNPS1, ATM, TAF6, IGFBP3, ACSL4, ID3, ACIN1, PMAIP1, TNFRSF10A, MTCH2, NF1, SEPTIN4, PAWR, MOAP1, CAMK2D, SARM1, GRIK2,
MIR103A1, SFRP2, GSDME, BTG1, MIR27B, SCRIB, PNN, E2F3, PNMA3, DAB2IP, EIF5A, MIR195, TRAF7, PCK2, SOX4, NET1, LPAR1, HTATIP2, TGFB1, CCAR1, CD274, SNCA, SOD2, BAG1, ADRB2,
TGFB2, SIRT1, MIR375, MIR4516, MIR27A, BID, F3, PHB1, CASP9, KLF11, PPP2R1B, MIR21, ISL1, CLU, IL6, MIR221, LGALS9, BCL2L11, TNF, ANXA1, MIR92A1, TNFAIP8, SIK1, MIR17, AGT,
IP6K2, DDIT3, NOTCH1, HYAL2, BLID, E2F1, ATF3, SCIN, CYLD, CD160, RPL26, RASSF2, TFAP4, PAK2, MAP3K20, MIR140, BCL2L2, RYBP, HRG, CDKN2A, TCTN3, STPG1, MIR16-1, USP17L24, MIR320A,
BNIP3, TP53BP1, LTK, BCL10, DNAJA1, HLA-G, HTRA2, MCU, IGF2R, UBE2Z, FAM162A, BCL2L1, FBXW7, TP53, DIABLO, APBB1, ITGA6, CDK5R1, BIK, LTB, CASP10, RPS3, HTRA4, MFN2, ABL1,
TNFSF11, TNFRSF12A, TMC8, MIR675, LGALS2, MIR28, FOXO1, USP27X, MIR1-1, PPID, UTP11, PHLDA3, CLIP3, LAMP2, LEP, TNFSF14, MTCH1, PML, NEURL1, SLIT2, ECSCR, WWOX, EMILIN2, RBM5, IRF8,
MIR125A, DDX20, IDO1, ZNF622, CTNNB1, WNT5A, ZC3H8, BAK1, FAP, RHOB, HRK, DDX19A, PRKCB, SPHK2, TNFRSF8, KNG1, TNFRSF10B, DUSP1, OLFM1, RNF183, BNIP3L, LILRB1, NTSR1, SLC27A4, EIF2S1,
PLA2G1B, BCLAF1, FADD, DUSP6, TIA1, CD40LG, PIK3CD, DKKL1, NKX3-1, UBD, RIPK1, SFRP1, FOXL2, MIR451A, APC, RACK1, NUPR1, STK3, BCL2, PERP, TRADD, ATF6, PRR7, NTRK1, CAV1,
MIR24-1, TFAP2A, BRMS1, DDX3X, CCL2, SFRP4, POU4F2, BAX, CREB1, PIAS4, LATS2, IL12A, ADAMTSL4, DEDD2, GPER1, MSX1, CIDEB, GRAMD4, PDCD4, CALHM2, LYN, TNFRSF1A, TLR6, SIAH1, TFPT,
PITX3, WNT10B, IFIT2, MIR98, FAS, DAPK2, MIR137, PPARG, UNC13B, VNN1, CAMK2A, DNAJA3, PANO1, MMP2, AHCYL1, PYCARD, EEF1E1, STK4, STK17A, NCK1, PRKN, AIFM2, STK17B, JMY, MIR186,
ARL6IP5, ADCY10, CRADD, MLLT11, BACE1, LGALS1, BCL6, GPLD1, BARD1, HMGB1, MIR15A, ARHGEF7, NCOA1, ITGA4, CFLAR, MNDA, BECN1, CTLA4, KCNMA1, HTT, RPS7, CRYBA1, WT1, NEUROD1, ACVR1C,
APP, STYXL1, FRZB, BCAP31, MIR26B, CASP12, GSN, CXCR3, TXNIP, NOS1, LRRK2, MIR132, CCL3, ZNF268, BAD, CD40, SPDEF, CARM1, HDAC3, MIR107, KATNB1, BCL2L10, ITM2C, RIPK3, FBH1,
MIR449A, LGALS16, ST8SIA2, BCL2L14, MIR29C, TMEM196, PRDM11, PARP1, ADIPOQ, TNFSF12, RRP1B, PIP5KL1, NOD1, ADRB1, PRKCI, ING4, THBS1, HSPA8, LTA, SLC9A1, MIR210, GSK3B, MAP3K9, ZBP1, FIS1,
KCTD10, GADD45G, CASP2, TSC22D1, SIRT2, RET, DNM2, ECT2, BMP2, NGFR

Exact source: GO:0043068
